Transcription factor: ZNF236 (zinc finger protein 236)
Species: Homo sapiens
Database: ChEA3 tissue library, pancreas
Content: genes co-expressed with the factor in samples of this tissue

Co-expressed genes (300):
CASP8AP2, CCDC66, CNTRL, CEP135, ROCK1, DYNC2I1, NCOR1, CEP162, TRIM22, CCDC18, CHD1, CEP128, CWF19L2, PCNT, ZC3H13, BOD1L1, BDP1, ZFP91-CNTF, FAM193A, MLH3, RSF1, BPTF, PHF20L1, UPF2, CCDC171,
LST1, NEMF, ARID4B, SLTM, BCLAF3, AC005086.3, RNF168, SLFN12L, CNTLN, PHF14, ARID4A, SNX29P2, PTPN18, CEP295, ATAD2B, ZRSR2, NBPF10, NBPF19, ARHGAP15, ERICH1, TAOK3, TCHP, MIS18BP1, VPS13B, RP11-449H3.3,
UBAP2, IWS1, PPP1R12A, PRAM1, ATRX, CRLF3, CEP290, NBPF14, GPATCH1, AC009950.1, CARD8, MAP4K1, RBM41, ATAD5, SRRM1, SANBR, UTRN, PTPN7, TPR, CPNE5, PSTPIP1, IKZF3, STARD8, PRRC2C, MYO1F,
NOSTRIN, NSRP1, ARHGAP9, TRAPPC3L, MEFV, SCLT1, AC023283.1, CEP83, POU2F2, PTPN6, CCDC191, SPECC1, THOC2, OFD1, CLEC7A, FLACC1, INPP5D, SLAMF6, IGSF6, PMS2P3, PRPF38B, SEPTIN6, ANKRD44, FER, RP11-313P13.4,
TNRC6C, CEP350, NIPBL, LY9, CYTH4, RESF1, ANKRD12, ITGAM, CLEC2D, ITSN2, DOK3, WAS, POC1B, AC026348.1, NCKAP1L, KMT2E, PTGES3L, SP100, HOOK3, SP140, RP11-231C14.4, CDK11A, ATXN7L1, HACD4, NCF4,
STK4, FGD3, PTPRC, GMIP, AKAP13, ZRSR2P1, CCDC146, UACA, TRIM38, ARRB2, NOL8, TUT7, IRAG2, CFP, ZFC3H1, JAK3, PARVG, NCF1, TGS1, ATXN2, SCAF11, AL356053.1, LAT, FKBP15, SCIMP,
RP11-632K20.7, TBC1D31, AKNA, RP11-213G2.3, SH2D3C, CCDC7, KIF16B, BAZ2B, CTB-159G17.4, C22orf46P, SIGLEC9, SP140L, MOB3A, CCDC88A, CD84, MAST3, FRMD4B, LYL1, NKTR, PIK3CD, ZNF609, CCAR1, RCSD1, LILRB3, RP11-526A4.1,
DOCK8, AKAP9, FES, RPS2P44, CSF3R, FCN1, DGKD, ENTPD1, LUC7L3, NPIPA7, BCL11B, PLEKHA5, IL16, TBXA2R, CTB-133G6.1, NLRC3, FCRL5, RIF1, PYHIN1, CD163, LRCH3, MLKL, AC007326.1, SLA, FERMT3,
TMEM91, ANKAR, BAZ1A, UBE2Q2P1, NPAT, CSPP1, H2BC15, TRAF5, USP42, GOLGA6L5P, FAM78A, ESF1, PIK3R6, MYO1G, MEF2C, RP11-616K22.1, BRD10, CCDC144CP, RP11-1277A3.2, AGAP5, FYB1, RASGRP2, KDM5A, DEF6, FGD2,
SULT1A3, SFSWAP, ANKRD36B, BANK1, ANKRD26, WFDC11, ADAMTS6, RP11-83A24.1, PRKCB, ADAMTSL3, RUFY2, PILRA, ZNF75A, SBSPON, EFCAB13, FGR, BANP, BTNL9, SDHAP1, CCDC91, DISC1, IFT54, ZCCHC7, SPI1, RBM25,
GIMAP2, ITSN1, CENPC, CTD-2583A14.11, GVINP1, ANKHD1, NOD1, GNL3L, TASL, SMC6, ITGAL, MAB21L3, GP6, NPIPB3, FNBP1, RASAL3, CFAP44, APOL3, AK9, NIN, TRAF3IP3, CCDC82, TCERG1, IRF5, RASGRP4,
LAX1, AC073052.1, RASA3, CD37, SNX20, RP11-536C10.3, FPR1, NFATC1, CDK13, WIPF1, CDK11B, SH2B2, GIPC3, RP11-635N19.2, FNBP4, BIN2, STK38, DTX1, PCED1B, SETDB1, PIK3R5, MAP4K2, MEI1, KANK3, FLI1
